Organism: Mus musculus
Source: miEAA, GO Annotations mature

microRNAs (1):
mmu-miR-1a-3p

microRNA set: negative regulation of endodermal cell fate specification (GO:0042664)
